Organism: Homo sapiens
Source: PanglaoDB

Canonical markers (18):
- ALPL (alkaline phosphatase, biomineralization associated)
- ESRP1 (epithelial splicing regulatory protein 1)
- FGF4 (fibroblast growth factor 4)
- HK2 (hexokinase 2)
- NANOG (Nanog homeobox)
- NAP1L1 (nucleosome assembly protein 1 like 1)
- NCOA5 (nuclear receptor coactivator 5)
- POU5F1 (POU class 5 homeobox 1)
- PRDM14 (PR/SET domain 14)
- PRMT8 (protein arginine methyltransferase 8)
- SOX2 (SRY-box transcription factor 2)
- SPN (sialophorin)
- TERF1 (telomeric repeat binding factor 1)
- TERT (telomerase reverse transcriptase)
- TEX19 (testis expressed 19)
- TRIM32 (tripartite motif containing 32)
- ZFX (zinc finger protein X-linked)
- ZNF296 (zinc finger protein 296)

Other markers (2):
- MSH2 (mutS homolog 2)
- GATA2 (GATA binding protein 2)

Cell type: Pluripotent stem cells
